Organism: Mus musculus
Source: TFLink, small- and large-scale evidence (part 4 of 4)

Targets, continued:
Serpinb1a, Serpinb1b, Serpinb2, Serpinb3a, Serpinb3b, Serpinb6a, Serpinb6b, Serpinb7, Serpinb8, Serpinb9, Serpinc1, Serpine1, Serpine2, Serpinf1, Serpinf2, Serping1, Sertad1, Sertad2, Sertad3, Sesn1, Sesn2, Sesn3, Sestd1, Set, Setbp1,
Setd1a, Setd1b, Setd2, Setd3, Setd5, Setd6, Setd7, Setdb2, Setmar, Setx, Sez6, Sez6l2, Sf1, Sf3a2, Sf3a3, Sf3b1, Sf3b2, Sf3b3, Sf3b4, Sf3b6, Sfi1, Sfmbt1, Sfpq, Sfr1, Sfrp4,
Sfswap, Sft2d1, Sft2d2, Sftpc, Sfxn2, Sfxn4, Sfxn5, Sgcb, Sgce, Sgcg, Sgf29, Sgip1, Sgk1, Sgk2, Sgk3, Sgms1, Sgms2, Sgo1, Sgo2, Sgpl1, Sgsh, Sgsm1, Sgsm2, Sgsm3, Sgta,
Sgtb, Sh2b1, Sh2b2, Sh2b3, Sh2d1a, Sh2d1b1, Sh2d2a, Sh2d3c, Sh2d4b, Sh2d6, Sh3bgrl, Sh3bgrl2, Sh3bgrl3, Sh3bp1, Sh3bp2, Sh3bp4, Sh3bp5, Sh3bp5l, Sh3d19, Sh3gl1, Sh3glb1, Sh3kbp1, Sh3pxd2a, Sh3tc1, Sh3yl1,
Shank1, Shank2, Shb, Shbg, Shc1, Shc3, Shc4, Shcbp1, Shcbp1l, Shf, Shfl, Shisa5, Shisa7, Shisa8, Shisal1, Shisal2b, Shkbp1, Shld1, Shld2, Shmt1, Shoc1, Shoc2, Shox2, Shpk, Shprh,
Shq1, Shroom1, Shroom3, Siae, Siah2, Sidt1, Sidt2, Siglec1, Siglec5, Siglece, Siglecg, Siglech, Sigmar1, Sik1, Sik2, Sik3, Sike1, Sil1, Sim1, Simc1, Sin3a, Sinhcaf, Sipa1l1, Sipa1l2, Sipa1l3,
Sir2l1, Siral2, Sirpa, Sirpb1a, Sirpb1b, Sirt1, Sirt2, Sirt3, Sirt4, Sirt6, Sirt7, Siva1, Six1, Six5, Ska2, Ska3, Skap2, Ski, Skic2, Skic3, Skic8, Skida1, Skil, Skint10, Skp1,
Skp2, Sla, Sla2, Slain1, Slain2, Slamf1, Slamf6, Slamf7, Slamf8, Slamf9, Slbp, Slc10a3, Slc10a6, Slc10a7, Slc11a1, Slc11a2, Slc12a2, Slc12a6, Slc12a7, Slc12a8, Slc12a9, Slc13a1, Slc13a3, Slc14a1, Slc15a1,
Slc15a3, Slc15a4, Slc15a5, Slc16a10, Slc16a14, Slc16a2, Slc16a3, Slc16a5, Slc16a6, Slc16a9, Slc17a5, Slc17a8, Slc17a9, Slc18a1, Slc18b1, Slc19a2, Slc19a3, Slc1a1, Slc1a2, Slc1a3, Slc1a4, Slc1a5, Slc1a7, Slc20a1, Slc22a1,
Slc22a14, Slc22a15, Slc22a16, Slc22a17, Slc22a21, Slc22a4, Slc22a5, Slc23a1, Slc23a2, Slc23a4, Slc24a2, Slc24a3, Slc24a5, Slc25a10, Slc25a11, Slc25a12, Slc25a13, Slc25a16, Slc25a17, Slc25a18, Slc25a19, Slc25a20, Slc25a21, Slc25a22, Slc25a23,
Slc25a25, Slc25a26, Slc25a27, Slc25a28, Slc25a29, Slc25a3, Slc25a30, Slc25a32, Slc25a33, Slc25a35, Slc25a36, Slc25a38, Slc25a39, Slc25a40, Slc25a42, Slc25a44, Slc25a45, Slc25a5, Slc25a51, Slc25a53, Slc26a1, Slc26a11, Slc26a2, Slc26a4, Slc26a5,
Slc26a6, Slc26a7, Slc26a9, Slc27a1, Slc27a2, Slc27a3, Slc27a4, Slc28a1, Slc28a2, Slc28a2b, Slc28a3, Slc29a1, Slc29a2, Slc29a3, Slc2a1, Slc2a2, Slc2a3, Slc2a4, Slc2a6, Slc2a7, Slc2a8, Slc2a9, Slc30a1, Slc30a2, Slc30a3,
Slc30a5, Slc30a6, Slc30a7, Slc30a8, Slc30a9, Slc31a1, Slc31a2, Slc32a1, Slc33a1, Slc33a2, Slc34a3, Slc35a1, Slc35a4, Slc35a5, Slc35b1, Slc35b2, Slc35b3, Slc35b4, Slc35c1, Slc35d1, Slc35e1, Slc35e2, Slc35e3, Slc35f5, Slc35f6,
Slc35g1, Slc35h1, Slc36a2, Slc36a4, Slc37a1, Slc37a2, Slc37a3, Slc37a4, Slc38a1, Slc38a10, Slc38a11, Slc38a12, Slc38a2, Slc38a3, Slc38a6, Slc38a7, Slc38a9, Slc39a1, Slc39a10, Slc39a11, Slc39a13, Slc39a14, Slc39a3, Slc39a4, Slc39a6,
Slc39a8, Slc39a9, Slc3a2, Slc40a1, Slc41a1, Slc41a2, Slc43a1, Slc43a2, Slc43a3, Slc44a1, Slc44a3, Slc45a3, Slc45a4, Slc46a3, Slc48a1, Slc49a4, Slc4a11, Slc4a1ap, Slc4a2, Slc4a7, Slc4a8, Slc4a9, Slc50a1, Slc51a, Slc52a2,
Slc52a3, Slc5a1, Slc5a11, Slc5a5, Slc5a6, Slc5a9, Slc60a1, Slc60a2a, Slc60a2b, Slc66a2, Slc66a3, Slc67a1, Slc68a1, Slc6a1, Slc6a12, Slc6a16, Slc6a17, Slc6a18, Slc6a19, Slc6a21, Slc6a4, Slc6a6, Slc6a8, Slc72a1, Slc75a1,
Slc7a1, Slc7a11, Slc7a2, Slc7a4, Slc7a5, Slc7a6, Slc7a6os, Slc7a7, Slc7a8, Slc7a9, Slc8a1, Slc8b1, Slc9a1, Slc9a4, Slc9a5, Slc9a8, Slc9a9, Slc9b1, Slc9b2, Slc9d1, Slco1a5, Slco1b2, Slco2b1, Slco3a1, Slco4a1,
Slco5a1, Slco6d1, Slf1, Slf2, Slfn1, Slfn14, Slfn2, Slfn3, Slfn4, Slfn5, Slfn8, Slfn9, Slirp, Slit2, Slitrk5, Slk, Slmap, Slpi, Sltm, Slx1b, Slx4, Slx4ip, Slx9, Smad2, Smad3,
Smad4, Smad5, Smad6, Smad7, Smagp, Smap1, Smap2, Smarca4, Smarca5, Smarcad1, Smarcal1, Smarcb1, Smarcc1, Smarcc2, Smarcd1, Smarcd2, Smarcd3, Smarce1, Smc1a, Smc2, Smc3, Smc4, Smc5, Smc6, Smchd1,
Smco3, Smcr8, Smdt1, Smg1, Smg5, Smg6, Smg7, Smg8, Smg9, Smim1, Smim10l1, Smim11, Smim12, Smim13, Smim14, Smim15, Smim17, Smim20, Smim26, Smim3, Smim30, Smim33, Smim35, Smim45, Smim5,
Smim7, Smim8, Smn1, Smndc1, Smox, Smpd1, Smpd3, Smpd4, Smpdl3a, Smpdl3b, Smtn, Smu1, Smurf1, Smurf2, Smyd1, Smyd2, Smyd3, Smyd4, Smyd5, Snai3, Snap23, Snap25, Snap29, Snap47, Snapc1,
Snapc2, Snapc3, Snapc5, Snapin, Snd1, Sned1, Snf8, Snhg16, Snip1, Snrk, Snrnp200, Snrnp27, Snrnp35, Snrnp40, Snrnp70, Snrpa, Snrpa1, Snrpb, Snrpb2, Snrpc, Snrpd1, Snrpd2, Snrpd3, Snrpe, Snrpf,
Snrpg, Sntb1, Sntb2, Sntg1, Snu13, Snupn, Snw1, Snx1, Snx10, Snx11, Snx12, Snx13, Snx14, Snx15, Snx16, Snx17, Snx18, Snx20, Snx25, Snx27, Snx29, Snx3, Snx30, Snx31, Snx32,
Snx33, Snx4, Snx5, Snx6, Snx7, Snx8, Snx9, Soat1, Soat2, Socs1, Socs2, Socs3, Socs4, Socs5, Socs6, Socs7, Sod1, Sod2, Son, Sorbs1, Sorbs2, Sord, Sorl1, Sort1, Sos2,
Sowahb, Sowahc, Sox11, Sox14, Sox15, Sox17, Sox21, Sox4, Sox5, Sox8, Sox9, Sp1, Sp100, Sp110, Sp140l1, Sp140l2, Sp3, Sp4, Sp5, Spa17, Spaca6, Spaca7b, Spaca9, Spag1, Spag17,
Spag4, Spag5, Spag7, Spag9, Spam1, Sparcl1, Spart, Spata1, Spata13, Spata17, Spata18, Spata2, Spata21, Spata24, Spata31d1e, Spata31e2, Spata33, Spata45, Spata6, Spata6l, Spcs2, Spcs3, Spdl1, Spdya, Spdye4a,
Spdye4b, Spdye4c, Specc1, Specc1l, Speer1d, Speer1f, Speer4a1, Speer4e1, Spef1, Spef1l, Spef2, Speg, Spem2, Spg11, Spg21, Spg7, Sphk1, Sphk2, Spi1, Spic, Spice1, Spidr, Spindoc, Spink10, Spink13,
Spink14, Spink5, Spint2, Spire1, Spire2, Spmap2l, Spmip11, Spmip2, Spmip7, Spns1, Spns2, Spns3, Spo11, Spocd1, Spop, Spopl, Spp1, Sppl2a, Sppl3, Spr, Spred1, Spred2, Spred3, Spring1, Sprn,
Sprr1a, Sprr2k, Sprr4, Sprtn, Spry1, Spry4, Spryd3, Spryd7, Spsb1, Spsb2, Spsb3, Spsb4, Spta1, Sptan1, Sptb, Sptbn1, Sptbn2, Sptbn4, Sptlc1, Sptlc2, Sptssa, Sptssb, Spty2d1, Spx, Spz1,
Sqor, Sqstm1, Sra1, Src, Srcap, Srcin1, Srd5a1, Srd5a3, Srebf1, Srebf2, Srek1ip1, Srf, Srfbp1, Srgap1, Srgap2, Srgap3, Srgn, Sri, Srl, Srm, Srms, Srp14, Srp19, Srp68, Srp72,
Srp9, Srpk1, Srpk2, Srpra, Srprb, Srpx, Srpx2, Srr, Srrd, Srrm1, Srrm2, Srrm3, Srrm4, Srrt, Srsf1, Srsf10, Srsf11, Srsf12, Srsf2, Srsf3, Srsf5, Srsf6, Srsf7, Srsf9, Srxn1,
Ss18, Ss18l1, Ss18l2, Ssb, Ssbp1, Ssbp2, Ssbp3, Ssbp4, Ssc4d, Ssc5d, Ssh1, Ssh2, Ssmem1, Ssna1, Sspn, Sspo, Ssr1, Ssr2, Ssr3, Ssr4, Ssrp1, Sstr3, Ssu2, Ssu72, St13,
St18, St3gal2, St3gal3, St3gal4, St3gal5, St3gal6, St6gal1, St6galnac2, St6galnac3, St6galnac4, St6galnac6, St7, St7l, St8sia1, St8sia4, Stab1, Stab2, Stac3, Stag1, Stag2, Stam, Stam2, Stambp, Stambpl1, Stap1,
Stap2, Stard10, Stard13, Stard3, Stard3nl, Stard4, Stard5, Stard6, Stard7, Stard8, Stard9, Stat3, Stat5a, Stat5b, Stat6, Stau1, Stbd1, Steap2, Steap3, Steap4, Stfa1, Stfa3, Stil, Stim1, Stim2,
Stimate, Sting1, Stk10, Stk11, Stk11ip, Stk16, Stk17b, Stk24, Stk25, Stk3, Stk31, Stk32c, Stk35, Stk36, Stk38, Stk38l, Stk4, Stk40, Stmn1, Stn1, Stom, Stoml1, Stoml2, Ston1, Ston2,
Stpg1, Stpg2, Stpg4, Stra6, Stra6l, Strada, Stradb, Strap, Strbp, Strip1, Strip2, Strn3, Strn4, Stt3a, Stt3b, Stub1, Stum, Stx11, Stx12, Stx16, Stx17, Stx18, Stx19, Stx1a, Stx3,
Stx4a, Stx5a, Stx6, Stx7, Stx8, Stxbp1, Stxbp2, Stxbp3, Stxbp4, Stxbp5, Stxbp6, Styk1, Styx, Styxl1, Sub1, Sucla2, Suclg1, Sucnr1, Suco, Suds3, Sufu, Sugct, Sugp1, Sugp2, Sugt1,
Sulf2, Sult2a7, Sult2b1, Sult4a1, Sult5a1, Sult6b2, Sumf1, Sumf2, Sumo1, Sumo2, Sumo3, Sun1, Sun2, Sun3, Supt16, Supt20, Supt3, Supt5, Supt6, Supt7l, Supv3l1, Surf1, Surf2, Surf6, Susd1,
Susd3, Susd6, Suv39h1, Suv39h2, Suz12, Sv2c, Sval1, Sval2, Svil, Svopl, Svs4, Swap70, Swi5, Swsap1, Swt1, Syce1l, Syf2, Syk, Sympk, Syn1, Syncrip, Syne2, Syne3, Syne4, Syngap1,
Syngr1, Syngr2, Synj1, Synj2, Synj2bp, Synpo, Synpo2, Synrg, Syp, Sypl1, Sypl2, Sys1, Syt11, Syt12, Syt17, Syt2, Syt8, Sytl1, Syvn1, Szrd1, Szt2, Taar7a, Tab1, Tab2, Tab3,
Tac1, Tac4, Tacc1, Tacc2, Tacc3, Taco1, Tada1, Tada2a, Tada3, Taf1, Taf10, Taf11, Taf12, Taf13, Taf15, Taf1a, Taf1b, Taf1c, Taf1d, Taf3, Taf4, Taf4b, Taf5, Taf5l, Taf6,
Taf6l, Taf7, Taf9, Tafa1, Tafa3, Tagap, Tagap1, Tagln2, Tal1, Taldo1, Tamalin, Tamm41, Tanc1, Tanc2, Tango2, Tango6, Tank, Taok1, Taok2, Taok3, Tap1, Tap2, Tapbp, Tapt1, Tarbp2,
Tardbp, Tarm1, Tars1, Tars2, Tars3, Tas1r1, Tas1r3, Tas2r109, Tas2r119, Tas2r137, Tas2r140, Tas2r4, Tas2r40, Tasl2, Tasor, Tasor2, Tasp1, Tat, Tatdn1, Tatdn2, Tatdn3, Tax1bp1, Taz, Tbata, Tbc1d1,
Tbc1d10a, Tbc1d10b, Tbc1d10c, Tbc1d12, Tbc1d13, Tbc1d14, Tbc1d15, Tbc1d16, Tbc1d17, Tbc1d19, Tbc1d2, Tbc1d20, Tbc1d22a, Tbc1d22b, Tbc1d23, Tbc1d25, Tbc1d2b, Tbc1d30, Tbc1d31, Tbc1d32, Tbc1d4, Tbc1d5, Tbc1d7, Tbc1d8b, Tbc1d9,
Tbc1d9b, Tbcb, Tbcc, Tbccd1, Tbcd, Tbce, Tbcel, Tbck, Tbk1, Tbkbp1, Tbl1x, Tbl1xr1, Tbl3, Tbp, Tbpl1, Tbr1, Tbrg4, Tbx18, Tbx19, Tbx21, Tbx4, Tbx5, Tbx6, Tbxa2r, Tbxas1,
Tc2n, Tcaf3, Tcaim, Tcam1, Tcea1, Tcea2, Tcea3, Tceal8, Tceal9, Tceanc, Tceanc2, Tcerg1, Tcf12, Tcf19, Tcf20, Tcf23, Tcf24, Tcf25, Tcf3, Tcf4, Tcf7l2, Tchp, Tcirg1, Tcl1b2, Tcl1b5,
Tcn2, Tcof1, Tcp1, Tcp11l2, Tcstv2c, Tcta, Tcte2, Tctn1, Tctn3, Tdg, Tdp1, Tdp2, Tdpoz4, Tdrd3, Tdrd5, Tdrd6, Tdrd7, Tdrd9, Tdrkh, Tead2, Tead3, Tec, Tecpr1, Tecpr2, Tecr,
Tectb, Tedc1, Tedc2, Teddm1a, Teddm2, Tef, Tefm, Tek, Tekt2, Tekt3, Telo2, Ten1, Tenm2, Tenm4, Tent2, Tent4a, Tent4b, Tent5a, Tent5b, Tent5c, Tep1, Tepsin, Terb1, Terb2, Terf2,
Terf2ip, Tert, Tes, Tesk1, Tesk2, Tesmin, Tespa1, Tet2, Tet3, Tex10, Tex13c2, Tex14, Tex15, Tex16, Tex19.1, Tex2, Tex261, Tex264, Tex30, Tex9, Tfam, Tfap4, Tfb1m, Tfb2m, Tfcp2,
Tfdp2, Tfe3, Tfeb, Tfec, Tff1, Tff2, Tfg, Tfip11, Tfpi, Tfpt, Tfr2, Tfrc, Tg, Tgds, Tgfb1, Tgfb1i1, Tgfb2, Tgfb3, Tgfbr1, Tgfbr2, Tgfbr3, Tgfbrap1, Tgif1, Tgif2, Tgm1,
Tgm2, Tgm4, Tgm7, Tgoln1, Tgs1, Tgtp1, Tgtp2, Th, Thada, Thap1, Thap11, Thap12, Thap2, Thap4, Thap7, Thbd, Thbs1, Thbs3, Thbs4, Them4, Them6, Themis2, Themis3, Thg1l, Thnsl1,
Thoc1, Thoc2, Thoc2l, Thoc3, Thoc6, Thop1, Thra, Thrap3, Thrb, Thsd4, Thtpa, Thumpd3, Tia1, Tial1, Tiam1, Tiam2, Ticam1, Ticam2, Tie1, Tifa, Tigd2, Tigd5, Tigit, Timcc, Timd2,
Timd4, Timeless, Timm10, Timm10b, Timm13, Timm17a, Timm21, Timm22, Timm23, Timm29, Timm44, Timm50, Timm8a1, Timm8b, Timm9, Timmdc1, Timp1, Timp3, Timp4, Tinf2, Tiparp, Tipin, Tiprl, Tirap, Tjap1,
Tjp2, Tk1, Tkfc, Tkt, Tlcd1, Tlcd2, Tlcd3a, Tlcd3b, Tlcd4, Tle1, Tle2, Tle3, Tle4, Tle6, Tlk1, Tlk2, Tln1, Tln2, Tlnrd1, Tlr1, Tlr11, Tlr12, Tlr13, Tlr2, Tlr3,
Tlr4, Tlr5, Tlr6, Tlr7, Tlr8, Tlr9, Tm2d1, Tm2d2, Tm2d3, Tm4sf1, Tm4sf19, Tm4sf20, Tm6sf1, Tm7sf2, Tm7sf3, Tm9sf1, Tm9sf2, Tm9sf3, Tm9sf4, Tma16, Tma7, Tmbim1, Tmbim4, Tmbim6, Tmc3,
Tmc5, Tmc6, Tmc8, Tmcc1, Tmcc2, Tmcc3, Tmco1, Tmco4, Tmco6, Tmed1, Tmed10, Tmed11, Tmed2, Tmed3, Tmed4, Tmed5, Tmed6, Tmed7, Tmed9, Tmem100, Tmem101, Tmem106a, Tmem106b, Tmem106c, Tmem108,
Tmem109, Tmem11, Tmem116, Tmem119, Tmem120b, Tmem123, Tmem125, Tmem126a, Tmem126b, Tmem127, Tmem128, Tmem129, Tmem131, Tmem131l, Tmem132c, Tmem132d, Tmem135, Tmem138, Tmem139, Tmem140, Tmem143, Tmem144, Tmem147, Tmem14c, Tmem150a,
Tmem150b, Tmem150c, Tmem151a, Tmem154, Tmem156, Tmem160, Tmem161a, Tmem161b, Tmem164, Tmem165, Tmem167, Tmem167b, Tmem168, Tmem170, Tmem175, Tmem176a, Tmem176b, Tmem177, Tmem179b, Tmem18, Tmem183a, Tmem184b, Tmem184c, Tmem185b, Tmem19,
Tmem191, Tmem192, Tmem198, Tmem198b, Tmem200a, Tmem200b, Tmem203, Tmem205, Tmem208, Tmem209, Tmem210, Tmem214, Tmem216, Tmem218, Tmem219, Tmem221, Tmem222, Tmem223, Tmem229b, Tmem230, Tmem232, Tmem233, Tmem236, Tmem240, Tmem242,
Tmem245, Tmem248, Tmem252, Tmem253, Tmem256, Tmem258, Tmem259, Tmem260, Tmem266, Tmem267, Tmem268, Tmem270, Tmem273, Tmem278, Tmem33, Tmem35b, Tmem37, Tmem38a, Tmem38b, Tmem39a, Tmem40, Tmem41b, Tmem42, Tmem43, Tmem44,
Tmem45a, Tmem50a, Tmem52b, Tmem59, Tmem62, Tmem63a, Tmem63b, Tmem63c, Tmem64, Tmem65, Tmem67, Tmem69, Tmem71, Tmem79, Tmem80, Tmem82, Tmem87a, Tmem87b, Tmem8b, Tmem9, Tmem94, Tmem95, Tmem97, Tmem9b, Tmf1,
Tmie, Tmigd1, Tmigd3, Tmod1, Tmod3, Tmod4, Tmppe, Tmprss5, Tmsb10, Tmsb4x, Tmt1a, Tmtc1, Tmtc2, Tmtc3, Tmtc4, Tmub1, Tmub2, Tmx1, Tmx3, Tmx4, Tnc, Tnf, Tnfaip1, Tnfaip2, Tnfaip3,
Tnfaip6, Tnfaip8, Tnfaip8l1, Tnfaip8l2, Tnfrsf12a, Tnfrsf13b, Tnfrsf14, Tnfrsf17, Tnfrsf18, Tnfrsf19, Tnfrsf1a, Tnfrsf1b, Tnfrsf21, Tnfrsf22, Tnfrsf23, Tnfrsf25, Tnfrsf26, Tnfrsf8, Tnfrsf9, Tnfsf10, Tnfsf11, Tnfsf12, Tnfsf13, Tnfsf13b, Tnfsf14,
Tnfsf18, Tnfsf4, Tnfsf8, Tnfsf9, Tnfsfm13, Tnik, Tnip1, Tnip2, Tnip3, Tnk1, Tnk2, Tnks, Tnks2, Tnn, Tnnc2, Tnni1, Tnni2, Tnnt1, Tnp2, Tnpo1, Tnpo2, Tnpo3, Tnr, Tnrc18, Tnrc6a,
Tnrc6b, Tnrc6c, Tns1, Tns3, Tob1, Tob2, Toe1, Togaram1, Togaram2, Tollip, Tom1l2, Tomm20, Tomm22, Tomm34, Tomm40, Tomm40l, Tomm5, Tomm6, Tomm7, Tomm70a, Tomt, Top1, Top2a, Top2b, Top3a,
Top3b, Topbp1, Topors, Tor1a, Tor1aip1, Tor1aip2, Tor1b, Tor2a, Tor3a, Tor4a, Tox, Tox2, Tox4, Tpbg, Tpbpa, Tpbpb, Tpcn2, Tpd52, Tpd52l2, Tph1, Tph2, Tpi1, Tpk1, Tpm1, Tpm2,
Tpm3, Tpm4, Tpmt, Tpo, Tpp1, Tpp2, Tppp3, Tpr, Tpra1, Tprkb, Tpsg1, Tpst1, Tpst2, Tpt1, Tpx2, Tra2a, Tra2b, Trabd, Tradd, Traf1, Traf2, Traf3, Traf3ip2, Traf3ip3, Traf5,
Traf6, Traf7, Trafd1, Traip, Traj11, Traj15, Traj16, Traj17, Traj23, Traj26, Traj30, Traj37, Traj39, Traj53, Traj6, Traj7, Traj9, Trak2, Tram1, Tram2, Trap1, Trappc1, Trappc10, Trappc11, Trappc12,
Trappc13, Trappc14, Trappc2b, Trappc2l, Trappc3, Trappc3l, Trappc4, Trappc5, Trappc6b, Trappc8, Trappc9, Trav10d, Trav10n, Trav14-3, Trav2, Trav6n-5, Trav6n-6, Trbc1, Trbj1-5, Trbj1-6, Trbj1-7, Trbv1, Trbv12-1, Trbv12-2, Trbv13-1,
Trbv13-3, Trbv15, Trbv19, Trbv2, Trbv23, Trbv31, Trbv5, Trdj1, Trdmt1, Trdv2-1, Trem1, Trem2, Trem3, Treml2, Treml4, Treml6, Trex1, Trex2, Trf, Trgc3, Trgc4, Triap1, Trib1, Trib2, Trib3,
Trim11, Trim12a, Trim12c, Trim14, Trim15, Trim16, Trim17, Trim2, Trim21, Trim23, Trim24, Trim25, Trim26, Trim27, Trim28, Trim30a, Trim30b, Trim30c, Trim30d, Trim34a, Trim34b, Trim35, Trim36, Trim37, Trim39,
Trim41, Trim44, Trim46, Trim47, Trim5, Trim54, Trim55, Trim56, Trim59, Trim6, Trim65, Trim67, Trim68, Trim69, Trim7, Trim72, Trim80, Trim9, Trio, Triobp, Trip10, Trip11, Trip12, Trip4, Trir,
Trit1, Trmo, Trmt1, Trmt10a, Trmt10c, Trmt11, Trmt112, Trmt13, Trmt1l, Trmt2a, Trmt2b, Trmt44, Trmt5, Trmt6, Trmt61a, Trmu, Trnau1ap, Trnt1, Troap, Trp53, Trp53bp1, Trp53bp2, Trp53i13, Trp53inp1, Trp53inp2,
Trp53rka, Trp53rkb, Trpc4ap, Trpd52l3, Trpm2, Trpm5, Trpm7, Trpm8, Trps1, Trpt1, Trpv2, Trpv3, Trrap, Trub1, Trub2, Tsacc, Tsc1, Tsc22d1, Tsc22d2, Tsc22d3, Tsc22d4, Tsen15, Tsen2, Tsen34, Tsen54,
Tsfm, Tsg101, Tsga10, Tsga10ip, Tshr, Tshz1, Tshz2, Tsku, Tsn, Tsnax, Tsnaxip1, Tspan13, Tspan14, Tspan18, Tspan2, Tspan31, Tspan32, Tspan4, Tspan5, Tspan8, Tspan9, Tspo, Tspoap1, Tspyl1, Tspyl2,
Tspyl3, Tspyl4, Tsr1, Tsr2, Tsr3, Tssc4, Tssk3, Tssk6, Tst, Tstd2, Tstd3, Ttbk2, Ttc1, Ttc13, Ttc14, Ttc16, Ttc17, Ttc19, Ttc21a, Ttc21b, Ttc23, Ttc23l, Ttc27, Ttc28, Ttc29,
Ttc3, Ttc32, Ttc33, Ttc34, Ttc38, Ttc39a, Ttc39b, Ttc39c, Ttc39d, Ttc4, Ttc41, Ttc5, Ttc6, Ttc7, Ttc9, Ttc9c, Ttf1, Ttf2, Tti1, Tti2, Ttk, Ttl, Ttll1, Ttll11, Ttll12,
Ttll13, Ttll4, Ttll5, Ttll9, Ttn, Ttpal, Ttyh1, Ttyh3, Tuba1a, Tuba1c, Tuba4a, Tuba8, Tubb2a, Tubb2b, Tubb4a, Tubb4b, Tubb5, Tubd1, Tube1, Tubg1, Tubg2, Tubgcp2, Tubgcp3, Tubgcp4, Tufm,
Tuft1, Tulp1, Tulp3, Tulp4, Tusc2, Tusc3, Tut1, Tut4, Tut7, Tvp23b, Twf1, Twf2, Twnk, Twsg1, Txk, Txlna, Txlnb, Txlng, Txn1, Txn2, Txndc11, Txndc12, Txndc16, Txndc17, Txndc5,
Txndc9, Txnip, Txnl1, Txnl4a, Txnl4b, Txnrd1, Txnrd2, Txnrd3, Tymp, Tyms, Tyro3, Tyrobp, Tysnd1, Tyw1, Tyw2, Tyw3, Tyw5, Tzmp1, U2af1, U2af1l4, U2af2, U2surp, U90926, Uap1, Uap1l1,
Uba1, Uba2, Uba3, Uba5, Uba52, Uba6, Uba7, Ubac1, Ubac2, Ubald1, Ubald2, Ubap1, Ubap1l, Ubap2l, Ubash3a, Ubash3b, Ubb, Ubc, Ube2a, Ube2b, Ube2c, Ube2d1, Ube2d2a, Ube2d3, Ube2e1,
Ube2e2, Ube2e3, Ube2f, Ube2g1, Ube2g2, Ube2h, Ube2i, Ube2j1, Ube2j2, Ube2k, Ube2l3, Ube2l6, Ube2m, Ube2n, Ube2q1, Ube2q2, Ube2s, Ube2t, Ube2v1, Ube2v2, Ube2z, Ube3a, Ube3b, Ube3c, Ube4a,
Ube4b, Ubfd1, Ubiad1, Ubl3, Ubl4a, Ubl5, Ubl7, Ublcp1, Ubn1, Ubn2, Ubox5, Ubp1, Ubqln1, Ubqln4, Ubr1, Ubr2, Ubr3, Ubr4, Ubr5, Ubr7, Ubtd1, Ubxn1, Ubxn11, Ubxn2a, Ubxn2b,
Ubxn4, Ubxn6, Ubxn7, Ubxn8, Uchl3, Uchl4, Uchl5, Uck1, Uck2, Uckl1, Ucn, Ucn3, Ucp1, Ucp2, Uevld, Ufd1, Ufl1, Ufsp1, Ufsp2, Ugcg, Ugdh, Uggt1, Uggt2, Ugp2, Ugt1a1,
Ugt1a10, Ugt1a6a, Ugt1a6b, Ugt1a8, Ugt3a1, Uhmk1, Uhrf1, Uhrf2, Ulbp1, Ulk2, Ulk4, Umod, Umps, Unc119, Unc119b, Unc13a, Unc13b, Unc13d, Unc45a, Unc50, Unc5a, Unc5b, Unc79, Unc80, Unc93a2,
Unc93b1, Uncx, Unk, Unkl, Uox, Upf1, Upf2, Upf3a, Upk3bl, Upp1, Upp2, Uqcc1, Uqcc2, Uqcc3, Uqcc4, Uqcc5, Uqcc6, Uqcr10, Uqcr11, Uqcrb, Uqcrc1, Uqcrc2, Uqcrfs1, Uqcrh, Uqcrq,
Urah, Urb1, Urb2, Urgcp, Urm1, Urod, Uros, Usb1, Use1, Usf1, Usf2, Usf3, Ush1g, Ushbp1, Uso1, Usp1, Usp10, Usp12, Usp14, Usp16, Usp17la, Usp18, Usp19, Usp2, Usp20,
Usp21, Usp22, Usp24, Usp25, Usp27x, Usp28, Usp3, Usp30, Usp32, Usp33, Usp34, Usp35, Usp36, Usp37, Usp38, Usp39, Usp4, Usp40, Usp45, Usp48, Usp49, Usp5, Usp53, Usp54, Usp6nl,
Usp8, Usp9x, Uspl1, Ust, Utp14a, Utp14b, Utp15, Utp18, Utp20, Utp23, Utp25, Utp3, Utp4, Utp6, Uty, Uvrag, Uvssa, Uxs1, Uxt, Vac14, Vamp1, Vamp2, Vamp3, Vamp4, Vangl2,
Vapa, Vapb, Vars1, Vars2, Vash1, Vash2, Vasp, Vav1, Vav3, Vax1, Vcam1, Vcan, Vcf1, Vcp, Vcpip1, Vcpkmt, Vdac1, Vdac2, Vdac3, Vdr, Vegfa, Vegfd, Vezf1, Vezt, Vgf,
Vgll2, Vgll4, Vhl, Vill, Vim, Vipas39, Virma, Vkorc1, Vkorc1l1, Vma12, Vma22, Vmac, Vmn1r177, Vmn1r18, Vmn1r188, Vmn1r212, Vmn1r219, Vmn1r228, Vmn1r23, Vmn1r233, Vmn1r24, Vmn1r33, Vmn1r4, Vmn1r59, Vmn1r6,
Vmn1r73, Vmn1r74, Vmn1r80, Vmn1r91, Vmn2r101, Vmn2r105, Vmn2r12, Vmn2r120, Vmn2r23, Vmn2r67, Vmn2r70, Vmn2r75, Vmn2r84, Vmn2r88, Vmn2r89, Vmn2r94, Vmn2r96, Vmp1, Vnn3, Vopp1, Vpreb1a, Vpreb3, Vps11, Vps13a, Vps13b,
Vps13c, Vps13d, Vps16, Vps18, Vps25, Vps26a, Vps26b, Vps26c, Vps28, Vps29, Vps33a, Vps33b, Vps35l, Vps36, Vps37a, Vps37b, Vps37c, Vps39, Vps41, Vps45, Vps4a, Vps4b, Vps50, Vps51, Vps52,
Vps53, Vps54, Vps72, Vps8, Vps9d1, Vrk1, Vrk2, Vrk3, Vrtn, Vsig10, Vsig8, Vsir, Vsx1, Vta1, Vti1a, Vti1b, Vwa1, Vwa3b, Vwa5a, Vwa8, Vwc2l, Vwf, Wac, Wap, Wapl,
Wars1, Wars2, Was, Wasf1, Wasf2, Washc1, Washc2, Washc3, Washc5, Wasl, Wbp11, Wbp1l, Wbp2, Wbp4, Wdcp, Wdfy1, Wdfy2, Wdfy3, Wdfy4, Wdhd1, Wdpcp, Wdr1, Wdr11, Wdr12, Wdr13,
Wdr18, Wdr19, Wdr24, Wdr25, Wdr26, Wdr3, Wdr31, Wdr33, Wdr36, Wdr37, Wdr38, Wdr4, Wdr41, Wdr43, Wdr44, Wdr45, Wdr45b, Wdr47, Wdr48, Wdr5, Wdr53, Wdr54, Wdr55, Wdr59, Wdr5b,
Wdr62, Wdr7, Wdr70, Wdr73, Wdr74, Wdr75, Wdr76, Wdr77, Wdr81, Wdr82, Wdr83, Wdr83os, Wdr86, Wdr89, Wdr90, Wdr91, Wdr93, Wdr95, Wdsub1, Wdtc1, Wee1, Wfdc10, Wfdc11, Wfdc15b, Wfdc16,
Wfdc17, Wfdc18, Wfdc21, Wfdc3, Wfdc5, Wfdc9, Whr1, Whrn, Wif1, Wipf1, Wipf2, Wipi1, Wipi2, Wiz, Wnk1, Wnk2, Wnt1, Wnt10a, Wnt10b, Wnt16, Wnt5a, Wnt5b, Wnt6, Wnt9a, Wnt9b,
Wrap53, Wrap73, Wrnip1, Wsb1, Wsb2, Wscd1, Wscd2, Wtap, Wwc2, Wwox, Wwp1, Xab2, Xaf1, Xbp1, Xcr1, Xdh, Xiap, Xirp1, Xkr5, Xkr8, Xndc1, Xntrpc, Xpc, Xpnpep1, Xpnpep2,
Xpnpep3, Xpo1, Xpo4, Xpo5, Xpo6, Xpo7, Xpot, Xpr1, Xrcc1, Xrcc2, Xrcc3, Xrcc4, Xrcc5, Xrcc6, Xrn1, Xrn2, Xrra1, Xtbd1, Xxylt1, Xylt1, Yae1d1, Yaf2, Yars1, Yars2, Ybey,
Ybx1, Ydjc, Yeats4, Yes1, Yif1a, Yif1b, Yipf1, Yipf2, Yipf3, Yipf4, Yipf6, Yipf7, Yjefn3, Yju2, Yju2b, Ylpm1, Yme1l1, Yod1, Ypel1, Ypel3, Ypel4, Ypel5, Ythdc1, Ythdc2, Ythdf1,
Ythdf2, Ythdf3, Ywhab, Ywhag, Ywhah, Ywhaq, Ywhaz, Yy1, Yy2, Zap70, Zar1, Zbed3, Zbed4, Zbed6, Zbp1, Zbtb1, Zbtb10, Zbtb11, Zbtb12, Zbtb18, Zbtb20, Zbtb21, Zbtb22, Zbtb24, Zbtb25,
Zbtb26, Zbtb3, Zbtb32, Zbtb35, Zbtb37, Zbtb38, Zbtb4, Zbtb40, Zbtb41, Zbtb43, Zbtb44, Zbtb45, Zbtb46, Zbtb48, Zbtb49, Zbtb6, Zbtb7a, Zbtb7b, Zbtb8os, Zbtb9, Zc2hc1a, Zc2hc1c, Zc3h10, Zc3h11a, Zc3h11d,
Zc3h12a, Zc3h12c, Zc3h12d, Zc3h13, Zc3h15, Zc3h18, Zc3h3, Zc3h4, Zc3h6, Zc3h7a, Zc3hav1, Zc3hc1, Zcchc10, Zcchc14, Zcchc17, Zcchc2, Zcchc24, Zcchc3, Zcchc4, Zcchc7, Zcchc8, Zcchc9, Zcrb1, Zcwpw1, Zdhhc1,
Zdhhc12, Zdhhc13, Zdhhc14, Zdhhc16, Zdhhc17, Zdhhc18, Zdhhc2, Zdhhc20, Zdhhc21, Zdhhc24, Zdhhc3, Zdhhc4, Zdhhc5, Zdhhc6, Zdhhc7, Zdhhc8, Zeb1, Zeb2, Zer1, Zfand2a, Zfand2b, Zfand3, Zfand4, Zfand5, Zfand6,
Zfas1, Zfat, Zfc3h1, Zfhx2, Zfhx3, Zfp1, Zfp1001, Zfp1004, Zfp1006, Zfp101, Zfp105, Zfp106, Zfp11, Zfp110, Zfp113, Zfp119a, Zfp119b, Zfp120, Zfp13, Zfp141, Zfp142, Zfp143, Zfp146, Zfp148, Zfp160,
Zfp169, Zfp180, Zfp182, Zfp184, Zfp189, Zfp202, Zfp207, Zfp212, Zfp213, Zfp217, Zfp219, Zfp229, Zfp235, Zfp236, Zfp24, Zfp248, Zfp26, Zfp260, Zfp263, Zfp266, Zfp267, Zfp27, Zfp277, Zfp280c, Zfp280d,
Zfp281, Zfp286, Zfp287, Zfp292, Zfp3, Zfp318, Zfp319, Zfp322a, Zfp324, Zfp326, Zfp335, Zfp346, Zfp35, Zfp352, Zfp354c, Zfp36, Zfp365, Zfp366, Zfp367, Zfp36l1, Zfp36l2, Zfp382, Zfp383, Zfp384, Zfp385b,
Zfp385c, Zfp386, Zfp39, Zfp398, Zfp40, Zfp407, Zfp408, Zfp41, Zfp410, Zfp414, Zfp422, Zfp423, Zfp426, Zfp428, Zfp429, Zfp438, Zfp442, Zfp444, Zfp446, Zfp451, Zfp455, Zfp456, Zfp457, Zfp458, Zfp46,
Zfp462, Zfp467, Zfp472, Zfp473, Zfp493, Zfp51, Zfp511, Zfp512, Zfp512b, Zfp513, Zfp516, Zfp518b, Zfp521, Zfp523, Zfp524, Zfp526, Zfp54, Zfp541, Zfp558, Zfp560, Zfp566, Zfp568, Zfp57, Zfp574, Zfp579,
Zfp58, Zfp580, Zfp592, Zfp593, Zfp595, Zfp597, Zfp598, Zfp60, Zfp605, Zfp606, Zfp607b, Zfp608, Zfp609, Zfp61, Zfp616, Zfp617, Zfp619, Zfp62, Zfp622, Zfp623, Zfp629, Zfp637, Zfp638, Zfp639, Zfp64,
Zfp644, Zfp646, Zfp65, Zfp652, Zfp653, Zfp655, Zfp658, Zfp661, Zfp667, Zfp668, Zfp672, Zfp677, Zfp68, Zfp687, Zfp688, Zfp69, Zfp691, Zfp692, Zfp696, Zfp7, Zfp703, Zfp706, Zfp707, Zfp708, Zfp709,
Zfp710, Zfp711, Zfp712, Zfp715, Zfp719, Zfp729b, Zfp738, Zfp740, Zfp746, Zfp747, Zfp747l1, Zfp748, Zfp759, Zfp760, Zfp763, Zfp764, Zfp764l1, Zfp768, Zfp770, Zfp771, Zfp777, Zfp784, Zfp786, Zfp788, Zfp790,
Zfp791, Zfp800, Zfp809, Zfp81, Zfp811, Zfp82, Zfp821, Zfp825, Zfp827, Zfp830, Zfp839, Zfp84, Zfp846, Zfp85, Zfp850, Zfp865, Zfp866, Zfp867, Zfp868, Zfp87, Zfp871, Zfp872, Zfp874a, Zfp874b, Zfp882,
Zfp90, Zfp91, Zfp93, Zfp932, Zfp933, Zfp935, Zfp936, Zfp938, Zfp94, Zfp940, Zfp941, Zfp942, Zfp943, Zfp945, Zfp946, Zfp948, Zfp949, Zfp950, Zfp951, Zfp953, Zfp954, Zfp958, Zfp959, Zfp961, Zfp963,
Zfp974, Zfp975, Zfp976, Zfp984, Zfp985, Zfp988, Zfp994, Zfp995, Zfpl1, Zfpm1, Zfr, Zfr2, Zfyve1, Zfyve16, Zfyve19, Zfyve21, Zfyve26, Zfyve27, Zfyve28, Zgpat, Zgrf1, Zhx1, Zhx2, Zhx3, Zic4,
Zkscan1, Zkscan14, Zkscan17, Zkscan3, Zkscan4, Zkscan5, Zkscan6, Zkscan8, Zmat2, Zmat3, Zmat4, Zmat5, Zmiz1, Zmiz2, Zmym1, Zmym2, Zmym4, Zmym5, Zmym6, Zmynd11, Zmynd12, Zmynd15, Zmynd8, Znfx1, Zng1,
Znhit1, Znhit2, Znhit3, Znhit6, Znrd2, Znrf1, Znrf2, Znrf3, Zp1, Zpbp2, Zpr1, Zranb1, Zranb2, Zranb3, Zrsr2, Zrsr2-ps1, Zscan10, Zscan12, Zscan2, Zscan20, Zscan21, Zscan22, Zscan25, Zscan26, Zscan29,
Zscan5b, Zswim1, Zswim2, Zswim3, Zswim4, Zswim6, Zswim7, Zswim8, Zswim9, Zup1, Zw10, Zwilch, Zwint, Zyg11a, Zyx, Zzef1, Zzz3

Transcription factor: Junb (jun B proto-oncogene, AP-1 transcription factor subunit)
